Gene list: venous blood vessel development (GO:0060841)
Species: Danio rerio
Database: FishEnrichr library GO Biological Process GeneRIF Predicted zscore
Set type: genes predicted for the term from their co-expression with genes already linked to it

Genes (106):
- ednraa (endothelin receptor type Aa)
- pdgfrb (platelet-derived growth factor receptor, beta polypeptide)
- kdm6ba (lysine demethylase 6Ba)
- bmp10 (bone morphogenetic protein 10)
- kdr (kinase insert domain receptor (a type III receptor tyrosine kinase))
- il4r.1 (interleukin 4 receptor, tandem duplicate 1)
- itgb1a (integrin subunit beta 1a)
- fosab (Fos proto-oncogene, AP-1 transcription factor subunit b)
- creb3l2 (cAMP responsive element binding protein 3 like 2)
- frem1b (Fras1 related extracellular matrix 1b)
- tgfb2 (transforming growth factor, beta 2)
- aqp8a.1 (aquaporin 8a, tandem duplicate 1)
- efnb2b (ephrin B2b)
- erg (ETS transcription factor ERG)
- ackr3b (atypical chemokine receptor 3b)
- myo1cb (myosin Ic, paralog b)
- eng (endoglin)
- mmp14a (matrix metallopeptidase 14a (membrane-inserted))
- wnt4 (wingless-type MMTV integration site family, member 4)
- hapln1a (hyaluronan and proteoglycan link protein 1a)
- calcrla (calcitonin receptor like receptor a)
- cdh5 (cadherin 5)
- vegfaa (vascular endothelial growth factor Aa)
- cldn5a (claudin 5a)
- smad1 (SMAD family member 1)
- cav1 (caveolin 1)
- wls (Wnt ligand secretion mediator)
- foxc1a (forkhead box C1a)
- pard6gb (par-6 family cell polarity regulator gamma b)
- gas6 (growth arrest specific 6)
- igfbp6b (insulin like growth factor binding protein 6b)
- ddit3 (DNA damage inducible transcript 3)
- mcamb (melanoma cell adhesion molecule b)
- mmp2 (matrix metallopeptidase 2)
- epas1b (endothelial PAS domain protein 1b)
- vgll4b (vestigial-like family member 4b)
- kank3 (KN motif and ankyrin repeat domains 3)
- ccdc80 (coiled-coil domain containing 80)
- inppl1a (inositol polyphosphate phosphatase like 1a)
- f10 (coagulation factor X)
- hey2 (hes related family bHLH transcription factor with YRPW motif 2)
- spry4 (sprouty homolog 4 (Drosophila))
- tmem88a (transmembrane protein 88 a)
- kdrl (kinase insert domain receptor like)
- ehd1b (EH domain containing 1b)
- fermt2 (FERM domain containing kindlin 2)
- fosl2 (FOS like 2, AP-1 transcription factor subunit)
- notch1b (notch receptor 1b)
- rhoua (ras homolog family member Ua)
- plod1a (procollagen-lysine, 2-oxoglutarate 5-dioxygenase 1a)
- gna12a (G protein subunit alpha 12a)
- ahr2 (aryl hydrocarbon receptor 2)
- egfl7 (EGF like domain multiple 7)
- tnfrsf1a (tumor necrosis factor receptor superfamily, member 1a)
- hspg2 (heparan sulfate proteoglycan 2)
- acvrl1 (activin A receptor like type 1)
- mical2a (microtubule associated monooxygenase, calponin and LIM domain containing 2a)
- aqp1a.1 (aquaporin 1 (Colton blood group) a, tandem duplicate 1)
- angptl1a (angiopoietin like 1a)
- yap1 (Yes1 associated transcriptional regulator)
- esama (endothelial cell adhesion molecule a)
- dll4 (delta like canonical Notch ligand 4)
- adgra2 (adhesion G protein-coupled receptor A2)
- egfra (epidermal growth factor receptor a (erythroblastic leukemia viral (v-erb-b) oncogene homolog, avian))
- cxcl18b (chemokine (C-X-C motif) ligand 18b)
- dusp6 (dual specificity phosphatase 6)
- tie1 (tyrosine kinase with immunoglobulin-like and EGF-like domains 1)
- sox18 (SRY-box transcription factor 18)
- sdc4 (syndecan 4)
- jdp2b (Jun dimerization protein 2b)
- hes1 (hes family bHLH transcription factor 1)
- rock2a (rho-associated, coiled-coil containing protein kinase 2a)
- msna (moesin a)
- igf2b (insulin like growth factor 2b)
- flt1 (fms related receptor tyrosine kinase 1)
- tll1 (tolloid-like 1)
- gadd45ab (growth arrest and DNA damage inducible alpha b)
- tgfb3 (transforming growth factor, beta 3)
- etsrp (ETS1-related protein)
- gata5 (GATA binding protein 5)
- tpm4a (tropomyosin 4a)
- cavin1b (caveolae associated protein 1b)
- jam3b (junctional adhesion molecule 3b)
- ephb4b (eph receptor B4b)
- klf6a (KLF transcription factor 6a)
- serpine1 (serpin peptidase inhibitor, clade E (nexin, plasminogen activator inhibitor type 1), member 1)
- amotl2a (angiomotin like 2a)
- crip2 (cysteine rich protein 2)
- flt4 (fms related receptor tyrosine kinase 4)
- ptges (prostaglandin E synthase)
- foxc1b (forkhead box C1b)
- trpv4 (transient receptor potential cation channel, subfamily V, member 4)
- ltbp3 (latent transforming growth factor beta binding protein 3)
- tcf21 (transcription factor 21)
- sox7 (SRY-box transcription factor 7)
- egr1 (early growth response 1)
- socs3a (suppressor of cytokine signaling 3a)
- piezo1 (piezo type mechanosensitive ion channel component 1 (Er blood group))
- mmp14b (matrix metallopeptidase 14b (membrane-inserted))
- il6st (interleukin 6 cytokine family signal transduce)
- dpt (dermatopontin)
- dysf (dysferlin, limb girdle muscular dystrophy 2B (autosomal recessive))
- krt8 (keratin 8)
- stab2 (stabilin 2)
- heg1 (heart development protein with EGF like domains 1)
- robo4 (roundabout, axon guidance receptor, homolog 4 (Drosophila))
